MYOG
Homo sapiens, Harmonizome dataset Pathway Commons Protein-Protein Interactions

myogenin (myogenic factor 4). Myogenin is a muscle-specific transcription factor that can induce myogenesis in a variety of cell types in tissue culture. It is a member of a large family of proteins related by sequence homology, the helix-loop-helix (HLH) proteins. It is essential for the development of functional skeletal muscle. [provided by RefSeq, Jul 2008] (NCBI Entrez Gene Database, 4656)

Link: http://www.ncbi.nlm.nih.gov/gene/4656
Set type: interacting protein
Association: protein-protein associations from low-throughput or high-throughput protein-protein interaction data
Measurement: association by data aggregation

Genes (30):
CDH18, TAF6L, CALM1, SMARCA4, POLR2C, TRIM43, TTC32, LAMTOR5, ID2, ID1, SP1, CSRP3, YME1L1, MEF2A, NF1, MEF2C, ID3, SRF, CARM1, BTG1, SEPTIN5, MEIS1, PKNOX1, FBXO32, TCF3,
MAPK3, PRMT5, ELSPBP1, MDFI, PBX1
